hereditary spastic paraplegia
Homo sapiens, DISEASES (Jensen lab), knowledge channel; confidence from 1 to 5

A paraplegia that is characterized by progressive stiffness and contraction (spasticity) in the lower limbs.

Identifier: DOID:2476
Synonyms: Charcot Marie Tooth Disease with Pyramidal Features, Autosomal Dominant; CMT with Pyramidal Features; familial spastic paraplegia; French settlement disease; Hereditary Motor and Sensory Neuropathy 5; hereditary motor and sensory neuropathy type V
Parent terms: is a motor peripheral neuropathy; is a paraplegia
Child terms with annotated genes: Troyer syndrome (1); MASA syndrome (1); 3-methylglutaconic aciduria type 3 (1); hereditary spastic paraplegia 11 (1); hereditary spastic paraplegia 15 (1); hereditary spastic paraplegia 17 (1); hereditary spastic paraplegia 2 (1); hereditary spastic paraplegia 31 (1); hereditary spastic paraplegia 35 (1); hereditary spastic paraplegia 3A (1); hereditary sensory and autonomic neuropathy type 9 (1); hereditary spastic paraplegia 5A (1); hereditary spastic paraplegia 7 (1); hereditary spastic paraplegia 8 (1)

Genes annotated directly: confidence 4, UniProtKB-KW (60):
MAG, SPTAN1, UBAP1, ATP13A2, PCYT2, NIPA1, IBA57, AP4S1, NFU1, FICD, SPG21, KLC2, DSTYK, CYP2U1, DDHD1, AP4E1, SLC33A1, AMFR, HPDL, MTRFR, RNF170, KIDINS220, UCHL1, FARS2, ENTPD1,
HSPD1, PNPLA6, AP4B1, ZFYVE27, HACE1, KIF5A, AP5Z1, DDHD2, CAPN1, ATP5MC3, KPNA3, AP4M1, NT5C2, KIF1A, C19orf12, TFG, SELENOI, MARS1, AMPD2, SPTSSA, ABHD16A, ERLIN1, PI4KA, SPAST, GJC2,
ARL6IP1, ALDH18A1, B4GALNT1, ERLIN2, TMEM63C, CPT1C, RTN2, REEP2, VPS37A, GBA2

Genes annotated directly: confidence 5, MedlinePlus | confidence 4, UniProtKB-KW (13):
- ATL1 (atlastin GTPase 1)
- BSCL2 (BSCL2 lipid droplet biogenesis associated, seipin)
- CYP7B1 (cytochrome P450 family 7 subfamily B member 1)
- FA2H (fatty acid 2-hydroxylase)
- L1CAM (L1 cell adhesion molecule)
- PLP1 (proteolipid protein 1)
- REEP1 (receptor accessory protein 1)
- SPART (spartin)
- SPG11 (SPG11 vesicle trafficking associated, spatacsin)
- SPG7 (SPG7 matrix AAA peptidase subunit, paraplegin)
- TECPR2 (tectonin beta-propeller repeat containing 2)
- WASHC5 (WASH complex subunit 5)
- ZFYVE26 (zinc finger FYVE-type containing 26)

Further genes annotated to more specific terms (1):
OPA3
